ZNF705B (zinc finger protein 705B)
Homo sapiens, ChEA3 tissue library, breast

Content: genes co-expressed with the factor in samples of this tissue

Co-expressed genes (300):
EIF3KP3, MTND3P10, RP11-747H12.1, IGHVIII-76-1, MTND4P10, MROH2B, OR10R1P, RP11-498E11.2, PHF7, RP11-564H18.1, RP1-232L24.5, MTND4P3, CTD-2028E8.1, RP11-552J9.11, OR6C74, KCND3, IGKV2-19, SIGLEC26P, IGKV3OR2-5, RP11-165D20.1, TBC1D21, SFTPA3P, KRT8P50, AC079112.1, COX6CP11,
PKMP4, PIGQP1, GS1-542M4.3, IGHV3-76, OR9I1, VN1R70P, RP11-769N21.2, KRTAP5-3, IGKV2-38, COX6CP3, AC068287.1, URAD, MAGEB6B, KRTAP4-4, PPP3R2, BDH2P1, KRTAP9-9, KRTAP9-4, RP11-18M17.1, AC010975.2, CT47B1, RP1-192P9.1, UQCRHP4, CDRT15P14, GAPDHS,
TAS2R16, BP-2168N6.1, GLB1L2, RP11-178C3.7, CTD-2319I12.9, CTB-179I1.3, OR5T1, RP11-407A16.1, RP11-583F24.4, NPBWR1, CLDN25, RP4-666O22.3, OVOL2, AC093106.4, RP11-215C7.3, RP11-305E17.4, RP11-38O23.7, RP1-154J13.2, OR4L1, OR5BB1P, RP11-541M12.3, CTD-2194F4.2, RP1-20N18.4, PPIAL4E, OR52I2,
RP4-614C10.5, VN1R67P, PPP1R10P1, OR4F28P, OR1B1, IGLVIV-53, H2AC11, RP11-527L4.9, APOBEC1, ZNF788P, RP11-464I4.1, RPS26P56, XCL2, ARHGAP25, AF213884.1, TAAR3P, DEFB118, RP11-10F11.4, RPL7P31, OR1Q1, RP11-492O8.1, RP11-814M22.2, TMPPE, GLDCP1, NMNAT1P5,
RP13-147D17.1, SOX1, FAM90A23, ART2BP, AC016894.1, PPP2R2DP1, KNOP1P3, AJAP1, HNRNPFP1, PRMT8, RP11-147I11.1, FAM47B, RPS3P2, TAS2R9, MTND5P8, PEX12P1, QTRT1, KRT18P58, PIK3R6, UBE2NP1, NDUFA12P1, AC004006.2, TRIM80P, MSRB1P1, PNPT1,
ZWILCH, KRT18P54, TRAV3, CTD-2616J11.15, OR1L3, RP11-552J9.1, RP11-28O3.1, RP13-88F20.1, HADHAP1, CTD-2522B17.8, RP11-583F24.3, OR1L1, KRT125P, EXOC5P1, CH507-216K13.1, AC087762.1, ABHD17AP6, OR10G6, RP5-967N21.2, RP11-375N15.1, PRSS50, PA2G4P1, GRAMD4P4, LAPTM4BP1, TRIM51BP,
WNT4, SLC25A38P1, C16orf78, RP11-255A11.4, RPS3AP3, HPCA, ZNF366, C2orf69P1, OTX2, EEF1DP6, RP11-46I8.4, VN1R5, CT47A11, RP11-321E2.5, SRGAP3, OR2T7, MYBPC2, RP11-344N17.15, TOP3BP1, IGKV2D-38, POM121L2, ACSM5P1, IGHV3-33-2, NDUFB4P5, HMGB1P18,
PCOTH, RP11-571M6.15, FAM166AP5, NKAIN1P1, RP11-471G13.2, ALPI, CBL, GHC-602D8.2, HMGN1P28, RP11-384B12.3, ENPP7P12, RP11-154P18.2, AC000078.5, RAC1P5, OR2T4, LKAAEAR1, OR7L1P, RP11-404K5.3, RP11-93M12.1, RP11-369K17.2, RP11-459O16.7, RP11-6K23.1, ASS1P10, CNN2P7, LINC00265-2P,
RP11-409C19.2, CIR1P3, PRDX4P1, SLC9B1P1, RP11-552J9.9, RP11-445P17.5, RP13-347D8.7, RP11-125A15.3, RP11-693I21.1, TAS2R8, CTD-2571L23.9, AC007389.2, SLC15A5, RP11-285M22.2, MRPS21P8, SSU72L5, RP3-355L5.3, AADACL4, PRR25, AC009474.1, IGKV2-18, KRTAP10-1, MTND4P33, C11orf40, CEP72,
NIPA2P1, AQP7P5, DEFB121, OR2AE1, RIT2, KCNN2, AP000435.3, NPIPB7, AKR1B10P2, RP11-159H20.3, OPN1MW2, RPL23AP80, DUTP5, RPL31P20, SRD5A1P1, ELMO2P1, KRTAP4-12, RP1-223D17.1, MROH5, RP11-504E21.1, RP11-206F17.2, RP13-77O11.8, SSX15P, KRT16P4, LRRC53,
RPS26P24, NMNAT1P4, PRMT7, HSPA8P17, RP11-87N24.1, ISLR2, L34079.2, CHMP4A, FEM1AP3, OR4A41P, KCNC1, SAGE2P, ARIH2P1, SPAM1, RP11-126O22.11, GPRASP1, RP11-301M17.1, AC092162.2, AC007064.29, RP11-294C11.3, CRYGFP, KRTAP11-1, DGKK, FOXK2, MESTP4,
AC004062.2, BNIP3P20, MAGEC3, AC003958.1, KRT41P, RP11-115N12.1, LCN15, RP11-126O22.2, BTF3P14, KRT8P47, RP11-177C12.1, CRHR1, DUX4L29, CTA-963H5.5, IGHV3-79, RIBC2, SPATA31B1P, GCNT1P2, S100PBP, MTND5P28, JAKMIP1, FAM8A6P, RP1-321E8.5, SLC9B1P2, GS1-164F24.1
